Gene list: oxidizing
Species: Homo sapiens
Database: Harmonizome dataset GeneRIF Biological Term Annotations
Set type: biological term
Association: gene-biological term associations from literature-supported statements describing functions of genes
Measurement: association by literature curation

Genes (17):
- ITGB3 (integrin subunit beta 3)
- EFHC1 (EF-hand domain containing 1)
- TAPBP (TAP binding protein)
- TXN (thioredoxin)
- ERO1A (endoplasmic reticulum oxidoreductase 1 alpha)
- CP (ceruloplasmin)
- NFE2L2 (NFE2 like bZIP transcription factor 2)
- APOC2 (apolipoprotein C2)
- MPO (myeloperoxidase)
- AOC3 (amine oxidase copper containing 3)
- BCAT1 (branched chain amino acid transaminase 1)
- ITGA2B (integrin subunit alpha 2b)
- APP (amyloid beta precursor protein)
- TXNDC2 (thioredoxin domain containing 2)
- BCAT2 (branched chain amino acid transaminase 2)
- TP53 (tumor protein p53)
- OGG1 (8-oxoguanine DNA glycosylase)
